# EED (embryonic ectoderm development) (part 6 of 6)

Organism: Homo sapiens
Source: GTRD 20.06
Method: at least one ChIP-seq meta-cluster of the factor in the promoter, -1000 to +100 bp from the transcription start site

Bound genes, continued:
SART3, SASH3, SASS6, SAT1, SAT1-DT, SATB2, SATB2-AS1, SAV1, SAXO1, SAXO5, SAYSD1, SBDS, SBF2, SBF2-AS1, SBK1, SBNO1, SBNO1-AS1, SBSN, SCAF11, SCAF4, SCAF8, SCAMP1, SCAMP1-AS1, SCAMP2, SCAMP3,
SCAMP4, SCAMP5, SCAND3, SCAND3-AS1, SCAP, SCARB1, SCARB2, SCARF1, SCARF2, SCARNA13, SCARNA16, SCARNA21, SCARNA22, SCD, SCD5, SCFD1, SCFD2, SCG3, SCG5, SCGB1A1, SCGB2B2, SCGB3A1, SCHIP1, SCIMP, SCIN,
SCIRT, SCLY, SCMH1, SCML4, SCN1B, SCN4B, SCN5A, SCN8A, SCNN1B, SCP2, SCP2D1, SCRN1, SCRN2, SCRN3, SCRT2, SCUBE2, SCUBE3, SCYL1, SCYL2, SCYL2P1, SCYL3, SDAD1, SDAD1-AS1, SDAD1P1, SDC1,
SDC2, SDC3, SDCBP, SDCBP2, SDCBP2-AS1, SDCCAG8, SDF2, SDHA, SDHAF4, SDHAP2, SDHAP3, SDHAP4, SDHC, SDHD, SDK1, SDK2, SDR16C5, SDR16C6P, SDR9C7, SDS, SEC11A, SEC14L1, SEC14L2, SEC14L5, SEC16A,
SEC22B, SEC22C, SEC23A, SEC23A-AS1, SEC23IP, SEC24C, SEC31A, SEC31B, SEC61A1, SEC61B, SEC61G, SEC61G-DT, SEC62, SEC63, SECISBP2, SECISBP2L, SEH1L, SEL1L, SEL1L3, SELENBP1, SELENOH, SELENOI, SELENOOLP, SELENOP, SELENOS,
SELENOT, SELENOV, SELENOW, SELL, SELPLG, SEM1, SEMA3A, SEMA3B, SEMA3C, SEMA3E, SEMA4A, SEMA4B, SEMA4C, SEMA4D, SEMA4G, SEMA5A, SEMA5B, SEMA6A, SEMA6A-AS2, SEMA6C, SEMA7A, SENCR, SENP1, SENP3, SENP7,
SEPHS1, SEPSECS, SEPTIN1, SEPTIN10, SEPTIN11, SEPTIN2, SEPTIN4-AS1, SEPTIN5, SEPTIN7, SEPTIN7P1, SEPTIN7P13, SEPTIN8, SEPTIN9, SEPTIN9-DT, SERBP1, SERF2, SERHL, SERINC2, SERINC3, SERINC4, SERP1, SERPINA1, SERPINA10, SERPINA13P, SERPINA4,
SERPINA5, SERPINB2, SERPINB8, SERPINB8P1, SERPINB9, SERPIND1, SERPINE2, SERPINF1, SERPING1, SERPINI1, SERTAD1, SERTAD2, SERTAD4, SESN1, SESN2, SET, SETBP1, SETBP1-DT, SETD1A, SETD2, SETD3, SETD5, SETD6, SETD9, SETDB1,
SETDB2, SETMAR, SETP11, SETX, SEZ6L, SF1, SF3A1, SF3A2, SF3A3, SF3B2, SF3B3, SF3B4, SF3B6, SFI1, SFMBT2, SFN, SFR1, SFRP2, SFSWAP, SFT2D1, SFT2D3, SFTA3, SFTPB, SFTPC, SFXN1,
SFXN3, SFXN4, SFXN5, SGCA, SGCB, SGCE, SGK1, SGO2, SGPP1, SGPP2, SGSH, SGSM2, SGTB, SH2B1, SH2B2, SH2D3A, SH2D4A, SH2D5, SH2D7, SH3BGR, SH3BGRL3, SH3BP1, SH3BP2, SH3BP5, SH3BP5L,
SH3GL1, SH3GL3, SH3GLB1, SH3KBP1, SH3PXD2A-AS1, SH3PXD2B, SH3RF1, SH3RF2, SH3RF3, SH3TC1, SH3TC2, SH3TC2-DT, SH3YL1, SHANK1, SHANK2, SHANK2-AS1, SHARPIN, SHB, SHC1, SHC2, SHC4, SHCBP1L, SHD, SHF, SHFL,
SHH, SHISA2, SHISA3, SHISA4, SHISA5, SHISA8, SHISAL2A, SHKBP1, SHLD3, SHMT2, SHOX2, SHQ1, SHROOM2, SHROOM3, SHTN1, SIAH1, SIDT1, SIDT2, SIGIRR, SIGLEC11, SIGLEC8, SIGMAR1, SIK3, SIL1, SIM1,
SIM2, SIN3A, SINHCAF, SIPA1, SIPA1L1, SIPA1L1-AS1, SIPA1L2, SIRAL1, SIRLNT, SIRPA, SIRPB1, SIRPB2, SIRPG, SIRT1, SIRT5, SIRT7, SIX3-AS1, SIX4, SIX5, SKA1, SKA3, SKAP1, SKAP2, SKIC2, SKIC8,
SKIDA1, SKIL, SKOR1, SKOR2, SKP1P4, SKP2, SLA2, SLAMF7, SLAMF8, SLBP, SLC10A7, SLC11A2, SLC12A1, SLC12A2, SLC12A2-DT, SLC12A4, SLC12A5, SLC12A6, SLC12A7, SLC12A8, SLC12A9, SLC12A9-AS1, SLC13A5, SLC15A1, SLC15A3,
SLC15A4, SLC16A1, SLC16A11, SLC16A12, SLC16A13, SLC16A14, SLC16A14P1, SLC16A3, SLC16A5, SLC16A6, SLC16A7, SLC17A5, SLC17A7, SLC18A1, SLC18A2, SLC18B1, SLC19A1, SLC1A1, SLC1A2, SLC1A2-AS2, SLC1A3, SLC1A3-AS1, SLC1A4, SLC1A5, SLC1A6,
SLC20A1, SLC20A2, SLC22A13, SLC22A17, SLC22A23, SLC22A31, SLC22A4, SLC22A5, SLC22A7, SLC22A8, SLC24A1, SLC24A4, SLC24A5, SLC25A11, SLC25A12, SLC25A15, SLC25A18, SLC25A19, SLC25A20, SLC25A21, SLC25A23, SLC25A26, SLC25A28, SLC25A29, SLC25A3,
SLC25A30, SLC25A32, SLC25A35, SLC25A36, SLC25A37, SLC25A39, SLC25A39P2, SLC25A3P1, SLC25A42, SLC25A44, SLC25A45, SLC25A46, SLC25A51, SLC25A5P5, SLC26A1, SLC26A10P, SLC26A11, SLC26A5, SLC26A8, SLC26A9, SLC27A1, SLC27A2, SLC29A1, SLC29A3, SLC2A1,
SLC2A4, SLC2A5, SLC2A6, SLC2A8, SLC2A9, SLC30A10, SLC30A2, SLC30A3, SLC30A4, SLC30A5, SLC30A6, SLC30A6-DT, SLC30A7, SLC31A1, SLC32A1, SLC33A1, SLC33A2, SLC34A1, SLC35A3, SLC35A5, SLC35B1, SLC35B2, SLC35B3, SLC35B4, SLC35D3,
SLC35D4, SLC35E1, SLC35E2B, SLC35F2, SLC35F3, SLC35F5, SLC35G2, SLC35H1, SLC36A1, SLC36A3, SLC37A1, SLC37A2, SLC37A4, SLC38A1, SLC38A10, SLC38A12, SLC38A2, SLC38A3, SLC38A4, SLC38A4-AS1, SLC38A6, SLC38A8, SLC39A1, SLC39A10, SLC39A11,
SLC39A12-AS1, SLC39A13, SLC39A13-AS1, SLC39A14, SLC39A3, SLC39A6, SLC39A8, SLC39A9, SLC3A2, SLC41A1, SLC41A2, SLC43A1, SLC43A2, SLC43A3, SLC44A1, SLC44A3, SLC44A3-AS1, SLC45A2, SLC46A1, SLC47A1, SLC47A1P1, SLC47A2, SLC48A1, SLC49A3, SLC4A10,
SLC4A11, SLC4A1AP, SLC4A2, SLC4A3, SLC4A4, SLC4A5, SLC4A8, SLC51A, SLC51B, SLC52A2, SLC52A3, SLC5A10, SLC5A11, SLC5A3, SLC5A5, SLC5A6, SLC60A1, SLC60A2-DT, SLC61A1, SLC66A1LP, SLC66A2, SLC67A1, SLC67A2, SLC68A1, SLC6A1,
SLC6A13, SLC6A19, SLC6A2, SLC6A20, SLC6A3, SLC6A6, SLC71A3P, SLC75A1, SLC7A1, SLC7A10, SLC7A2, SLC7A5P1, SLC7A6, SLC7A6OS, SLC7A7, SLC7A9, SLC8A3, SLC8B1, SLC9A3, SLC9A3-OT1, SLC9A3P3, SLC9A5, SLC9A6, SLC9B1, SLCO2A1,
SLCO2B1, SLCO3A1, SLCO4A1, SLCO4A1-AS1, SLCO4C1, SLCO5A1, SLCO5A1-AS1, SLF2, SLFN11, SLFN12, SLFN12L, SLFN13, SLFN5, SLIRP, SLIT1, SLIT2, SLIT3, SLITRK5, SLK, SLMAP, SLPI, SLTM, SLX4IP, SLX9, SMAD1,
SMAD2, SMAD3, SMAD4, SMAD6, SMAD7, SMAGP, SMAP1, SMAP2, SMARCA2, SMARCA4, SMARCB1, SMARCC1, SMARCC2, SMARCD1, SMARCD2, SMARCD3, SMARCE1, SMASR, SMC1A, SMC3, SMC4, SMCO4, SMCR8, SMG1, SMG1P1,
SMG1P3, SMG1P5, SMG5, SMG6, SMG7, SMG7-AS1, SMG8, SMG9, SMIM10, SMIM14, SMIM14-DT, SMIM15, SMIM23, SMIM26, SMIM29, SMIM29-AS1, SMIM30, SMIM32, SMIM36, SMIM43, SMIM45, SMNDC1, SMO, SMOC1, SMOX,
SMPD1, SMPD2, SMPD4, SMPD4BP, SMPD4P1, SMPDL3B, SMTN, SMTNL2, SMU1, SMUG1, SMYD3, SMYD4, SNAI1, SNAI2, SNAI3, SNAI3-AS1, SNAP23, SNAP23P1, SNAP25-AS1, SNAP29, SNAP47, SNAP91, SNAPC1, SNAPC2, SNAPC3,
SNAPC4, SNAPC5, SNAPC5P1, SNCB, SND1, SNED1, SNF8, SNHG1, SNHG10, SNHG11, SNHG12, SNHG15, SNHG16, SNHG17, SNHG18, SNHG20, SNHG21, SNHG25, SNHG26, SNHG28, SNHG29, SNHG31, SNHG32, SNHG33, SNHG4,
SNHG7, SNORA10, SNORA10B, SNORA14B, SNORA16A, SNORA17A, SNORA21, SNORA24B, SNORA26, SNORA37, SNORA47, SNORA50C, SNORA54, SNORA56, SNORA57, SNORA5A, SNORA62, SNORA63D, SNORA7A, SNORA80A, SNORA84, SNORA9, SNORD104, SNORD108, SNORD110,
SNORD115-37, SNORD115-40, SNORD115-8, SNORD116-1, SNORD116-2, SNORD116-6, SNORD12C, SNORD1C, SNORD2, SNORD25, SNORD26, SNORD27, SNORD28, SNORD33, SNORD34, SNORD35A, SNORD36A, SNORD36C, SNORD3J, SNORD48, SNORD49A, SNORD51, SNORD54, SNORD58A, SNORD58B,
SNORD59A, SNORD66, SNORD84, SNORD9, SNORD95, snoZ196, SNPH, SNRK, SNRNP200, SNRNP25, SNRNP35, SNRPA, SNRPA1, SNRPC, SNRPD1, SNRPD2, SNRPD3, SNRPE, SNRPF, SNRPF-DT, SNRPG, SNRPN, SNTA1, SNTB2, SNTG1,
SNTG2, SNTG2-AS1, SNU13, SNUPN, SNX1, SNX10, SNX11, SNX12, SNX14, SNX15, SNX16, SNX17, SNX2, SNX20, SNX21, SNX22, SNX25, SNX27, SNX29, SNX3, SNX30, SNX30-DT, SNX31, SNX32, SNX33,
SNX5, SNX8, SOAT1, SOAT2, SOBP, SOCS2, SOCS4, SOCS6, SOCS7, SOD1, SOD1P3, SOD2, SON, SORBS1, SORBS3, SORCS1, SORCS2, SORCS3, SORD, SORD2P, SORL1, SORT1, SOS1, SOS2, SOWAHA,
SOWAHB, SOWAHC, SOX10, SOX12, SOX13, SOX18, SOX2, SOX2-OT, SOX21-AS1, SOX3, SOX30, SOX5, SOX6, SOX7, SOX7-AS1, SOX8, SOX9-AS1, SP100, SP110, SP140, SP140L, SP3, SP5, SP6, SP7,
SP8, SP9, SPAAR, SPACA9, SPAG1, SPAG4, SPAG5, SPAG6, SPAG7, SPAG9, SPAM1, SPART, SPART-AS1, SPAST, SPATA1, SPATA12, SPATA13, SPATA17, SPATA2, SPATA20, SPATA22, SPATA24, SPATA31A6, SPATA31F1, SPATA31G1,
SPATA32, SPATA33, SPATA4, SPATA41, SPATA6L, SPATA8, SPATA8-AS1, SPATC1, SPATS1, SPATS2, SPATS2L, SPC25, SPCS1, SPCS2, SPDYE4, SPECC1, SPECC1-DT, SPEF2, SPEG, SPEN, SPG11, SPG21, SPHK1, SPICE1, SPIDR,
SPIN1, SPIN2B, SPINDOC, SPINK5, SPINT1, SPINT1-AS1, SPINT2, SPIRE1, SPIRE2, SPMAP2, SPMIP3, SPMIP4, SPMIP6, SPMIP8, SPMIP9, SPN, SPNS1, SPNS2, SPNS3, SPO11, SPOCK2, SPON2, SPOP, SPOUT1, SPP2,
SPPL2A, SPPL2B, SPPL3, SPRED1, SPRED2, SPRING1, SPRR2C, SPRR3, SPRTN, SPRY2, SPRYD7, SPSB1, SPSB4, SPTA1, SPTAN1, SPTB, SPTBN1, SPTBN2, SPTBN4, SPTBN5, SPTLC1, SPTLC2, SPTSSA, SPTSSB, SQLE,
SQLE-DT, SQOR, SQSTM1, SRA1, SRBD1, SRC, SRCAP, SRCAP-AS1, SRCIN1, SRD5A1, SRD5A3, SRD5A3-AS1, SREBF1, SREBF2, SREK1, SRFBP1, SRGAP1, SRGAP2, SRGAP2C, SRGAP3, SRGN, SRM, SRP14, SRP14-DT, SRP54,
SRP68, SRP68P1, SRPK2, SRPRB, SRRM1, SRRM2, SRRM2-AS1, SRRM3, SRRM4, SRRM5, SRRT, SRSF1, SRSF10, SRSF2, SRSF3, SRSF4, SRSF5, SRSF6, SRSF7, SRSF8, SRSF9, SRXN1, SS18, SS18L1, SSBP1,
SSBP2, SSBP3, SSBP4, SSC4D, SSH1, SSH2, SSH3, SSNA1, SSPN, SSPN-AS1, SSR3, SSRP1, SST, SSTR2, SSTR5-AS1, SSUH2, SSX2IP, ST13, ST14, ST18, ST20-MTHFS, ST3GAL1, ST3GAL2, ST3GAL3, ST3GAL5,
ST3GAL6, ST6GAL1, ST6GALNAC2, ST6GALNAC3, ST6GALNAC4, ST6GALNAC6-1, ST7-AS1, ST7-AS2, ST7-OT4, ST7L, ST8SIA2, ST8SIA4, ST8SIA5, ST8SIA5-DT, STAB1, STAB2, STAC3, STAG1, STAG2, STAG3, STAG3L4, STAG3L5P, STAM-DT, STAM2, STAMBP,
STAMBPL1, STAP1, STAP2, STAR, STARD10, STARD13, STARD3, STARD3NL, STARD4, STARD5, STARD6, STAT1, STAT2, STAT4, STAT6, STAU1, STAU2, STC2, STEAP2, STEAP2-AS1, STEAP3, STIL, STIM1, STIM1-AS1, STIM2,
STIM2-AS1, STIMATE, STIMATE-MUSTN1, STING1, STIP1, STK10, STK11IP, STK17A, STK17B, STK24, STK25, STK3, STK31, STK32C, STK33, STK35, STK38L, STK4, STK40, STKLD1, STMND1, STMP1, STN1, STOM, STOML1,
STOML2, STON1, STON1-GTF2A1L, STON2, STOX1, STPG1, STRA6, STRADA, STRADB, STRIP1, STRN, STRN3, STRN4, STT3A, STT3A-AS1, STT3B, STUB1, STUM, STX11, STX12, STX16, STX16-NPEPL1, STX18, STX18-AS1, STX1A,
STX1B, STX2, STX3, STX4, STX8, STXBP1, STXBP2, STXBP5, STXBP5-AS1, STXBP5L, STXBP6, STYK1, STYXL2, SUB1, SUCLG2-DT, SUGCT, SUGT1P1, SULF1, SULF2, SULT1A1, SUMO2P12, SUMO3, SUN1, SUN2, SUN3,
SUOX, SUPT5H, SUPT6H, SUPT7L, SURF6, SUSD1, SUSD3, SUSD4, SUSD5, SUSD6, SUV39H2, SV2B, SV2C, SVBP, SVEP1, SVIP, SVOP, SVOPL, SWAP70, SYAP1, SYBU, SYCE1L, SYCE2, SYCP2, SYCP2L,
SYCP3, SYDE2, SYF2, SYK, SYMPK, SYN2, SYNCRIP, SYNCRIPP1, SYNDIG1, SYNE1, SYNE2, SYNE3-AS1, SYNGAP1, SYNGR2, SYNGR3, SYNJ1, SYNJ2BP, SYNJ2BP-COX16, SYNPO, SYNPO2L, SYNPR, SYPL2, SYS1, SYS1-DBNDD2, SYT1,
SYT12, SYT13, SYT15B, SYT16, SYT17, SYT2, SYT6, SYT8, SYT9, SYT9-AS1, SYTL1, SYTL3, SYVN1, SZRD1, SZT2, TAB2, TAB3, TAC1, TAC3, TACC1, TACC2, TACC3, TACO1, TACR1, TACR2,
TACSTD2, TADA2A, TADA2B, TAF11, TAF11L12, TAF13, TAF15, TAF1B, TAF1D, TAF2, TAF3, TAF4, TAF4B, TAF5, TAF5L, TAF5LP1, TAF6L, TAF9, TAFA2, TAGAP, TAGAP-AS1, TAGLN, TAGLN2, TAMALIN, TAMM41,
TANC2, TANGO2, TANGO6, TANK, TAOK1, TAOK2, TAOK3, TAP1, TAPBP, TAPBPL, TAPT1, TARBP1, TARBP2, TARDBP, TARID, TARS1, TARS2, TARS3, TASL, TASOR2, TAT-AS1, TATDN1, TATDN3, TAX1BP1-AS1, TBATA,
TBC1D1, TBC1D10B, TBC1D10C, TBC1D13, TBC1D14, TBC1D15, TBC1D16, TBC1D19, TBC1D2, TBC1D20, TBC1D23, TBC1D28, TBC1D2B, TBC1D30, TBC1D31, TBC1D32, TBC1D3H, TBC1D3JP, TBC1D3P1-DHX40P1, TBC1D3P2, TBC1D3P5, TBC1D4, TBC1D5, TBC1D9, TBCB,
TBCCD1, TBCD, TBILA, TBK1, TBKBP1, TBL1X, TBL1XR1, TBL2, TBL3, TBPL1, TBPL2, TBR1, TBX1, TBX10, TBX15, TBX18, TBX2, TBX20, TBX21, TBX3, TBX3-AS1, TBX4, TBX5, TBX6, TBXT,
TC2N, TCAF1, TCAM1P, TCEA2, TCEA3, TCEAL1, TCERG1, TCF12, TCF19, TCF23, TCF24, TCF25, TCF3, TCF4, TCF7, TCF7L1, TCFL5, TCHP, TCIRG1, TCN2, TCOF1, TCP1, TCP10L, TCP10L3, TCP11,
TCP11L1, TCP11L2, TCP1P2, TCTN1, TCTN3, TDG, TDH, TDH-AS1, TDP1, TDP2, TDRD1, TDRD10, TDRD12, TDRD3, TDRD6-AS1, TDRD7, TDRD9, TDRKH, TDRKH-AS1, TEAD1, TEAD2, TEAD4, TEC, TECPR1, TECPR2,
TEDC2, TEDC2-AS1, TEFM, TEKT1, TEKT3, TEKT4, TEKTIP1, TEN1, TEN1-CDK3, TENM2, TENM3, TENM4, TENT2, TENT4A, TENT4B, TENT5A, TEP1, TEPSIN, TERF2, TERLR1, TERT, TESK1, TESMIN, TESPA1, TET3,
TEX101, TEX14, TEX19, TEX264, TEX30, TEX35, TEX36, TEX36-AS1, TEX48, TEX54, TEX55, TEX9, TF, TFAM, TFAP2A, TFAP2C, TFAP2E, TFAP2E-AS1, TFCP2, TFCP2L1, TFDP1, TFEB, TFEC, TFF1, TFF3,
TFG, TFPI2, TFR2, TFRC, TG, TGFB1, TGFB2, TGFB3, TGFBI, TGFBR3, TGFBR3L, TGIF1, TGIF2, TGM5, TGM7, TGOLN2, TH2LCRR, THADA, THAP1, THAP11, THAP12P5, THAP2, THAP3P1, THAP4, THAP5,
THAP7, THAP7-AS1, THAP9, THAP9-AS1, THBD, THBS1, THBS3, THBS3-AS1, THBS4, THBS4-AS1, THEM4, THEM6, THEMIS2, THNSL2, THOC1, THOC2, THOC6, THOC7, THOP1, THRA, THRAP3, THRB, THSD4, THTPA, THUMPD3,
THUMPD3-AS1, THY1, TIA1, TIAL1, TIALD, TIAM1, TIAM1-AS1, TICAM1, TICRR, TIE1, TIFA, TIFAB, TIGAR, TIGD2, TIGD3, TIGD6, TIGD7, TIGIT, TIMD4, TIMM10, TIMM22, TIMM23, TIMM23B, TIMM29, TIMM44,
TIMM8B, TIMP1, TIMP2, TINAGL1, TINF2, TIPARP, TIPE1, TIPE2, TIPE3, TIPIN, TIPRL, TIRAP, TIRAP-AS1, TJP1, TJP2, TJP3, TK1, TK2, TKFC, TKT, TLCD1, TLCD3A, TLCD3B, TLCD5, TLDC2,
TLE1, TLE1-DT, TLE2, TLE3, TLE4, TLE6, TLK1, TLK2, TLL1, TLL2, TLN1, TLN2, TLN2-AS2, TLNRD1, TLR1, TLR4, TLR5, TLR6, TLX1, TLX1NB, TLX2, TLX3, TM2D1, TM2D3, TM4SF1,
TM4SF1-AS1, TM4SF18-AS1, TM4SF19-AS1, TM7SF2, TM7SF3, TM9SF1, TM9SF2, TM9SF3, TM9SF4, TMBIM1, TMBIM4, TMBIM6, TMC4, TMC6, TMC7, TMC8, TMCC1, TMCC1-DT, TMCC3, TMCO1, TMCO4, TMED1, TMED10, TMED2, TMED5,
TMED7, TMED7-TICAM2, TMEFF2, TMEM101, TMEM106A, TMEM11, TMEM11-DT, TMEM114, TMEM115, TMEM116, TMEM117, TMEM120B, TMEM121, TMEM121B, TMEM123, TMEM123-DT, TMEM128, TMEM129, TMEM130, TMEM131, TMEM132A, TMEM132D-AS2, TMEM132E, TMEM132E-DT, TMEM134,
TMEM144, TMEM147-AS1, TMEM14B, TMEM14B-DT, TMEM150A, TMEM150C, TMEM154, TMEM161B-DT, TMEM167B, TMEM168, TMEM169, TMEM170A, TMEM170B, TMEM171, TMEM176A, TMEM176B, TMEM178A, TMEM178B, TMEM179, TMEM179B, TMEM18, TMEM18-DT, TMEM182, TMEM183A, TMEM183AP2,
TMEM184B, TMEM191A, TMEM192, TMEM198B, TMEM200A, TMEM200B, TMEM200C, TMEM203, TMEM204, TMEM214, TMEM216, TMEM217, TMEM218, TMEM219, TMEM220, TMEM223, TMEM229A, TMEM229B, TMEM230, TMEM231, TMEM233, TMEM235, TMEM242, TMEM243, TMEM245,
TMEM248, TMEM25, TMEM250, TMEM253, TMEM254, TMEM258, TMEM259, TMEM26-AS1, TMEM260, TMEM263, TMEM263-DT, TMEM265, TMEM266, TMEM267, TMEM271, TMEM272, TMEM273, TMEM274P, TMEM277P, TMEM30A-DT, TMEM37, TMEM38BP1, TMEM39A, TMEM40, TMEM41A,
TMEM43, TMEM44, TMEM45A, TMEM50A, TMEM50B, TMEM51, TMEM51-AS1, TMEM53, TMEM54, TMEM59L, TMEM60, TMEM62, TMEM63A, TMEM63B, TMEM63C, TMEM64, TMEM65, TMEM67, TMEM68, TMEM69, TMEM70, TMEM72, TMEM72-AS1, TMEM74B, TMEM79,
TMEM87B, TMEM9, TMEM92, TMEM94, TMEM95, TMEM97, TMEM98, TMIGD3, TMOD1, TMOD2, TMPO, TMPO-AS1, TMPPE, TMPRSS12, TMPRSS3, TMPRSS4, TMPRSS5, TMPRSS6, TMPRSS9, TMSB10, TMSB15B, TMT1B, TMTC2, TMTC3, TMTC4,
TMUB2, TMX1, TMX2, TMX2-CTNND1, TMX3, TMX4, TNC, TNF, TNFAIP1, TNFAIP2, TNFAIP3, TNFAIP8, TNFRSF10A, TNFRSF10B, TNFRSF10B-AS1, TNFRSF10C, TNFRSF10D, TNFRSF11B, TNFRSF13B, TNFRSF13C, TNFRSF14, TNFRSF18, TNFRSF19, TNFRSF6B, TNFRSF8,
TNFSF10, TNFSF11, TNFSF12, TNFSF13, TNFSF13B, TNFSF14, TNFSF15, TNFSF4, TNFSF9, TNIK, TNIP1, TNIP2, TNK1, TNK2, TNKS2, TNKS2-DT, TNN, TNNC2, TNNI1, TNNI2, TNNT1, TNPO1, TNPO2, TNR, TNRC18,
TNRC6B, TNRC6C, TNRC6C-AS1, TNS2, TNS2-AS1, TNS3, TNS4, TNXB, TOB1, TOB1-AS1, TOB2, TOGARAM1, TOLLIP, TOM1, TOMM20, TOMM20L, TOMM40L, TOMM5, TOMM7, TONSL, TOP1, TOP1MT, TOP2B, TOP3A, TOP3B,
TOP6BL, TOPBP1, TOPORS, TOR1A, TOR1AIP1, TOR1AIP2, TOR1B, TOR3A, TOR4A, TOX, TOX-DT, TOX2, TOX3, TOX4, TP53AIP1, TP53BP1, TP53BP2, TP53I11, TP53I13, TP53I3, TP53RK, TP53TG1, TP53TG3GP, TP53TG5, TP73,
TPBG, TPBGL, TPCN1, TPCN2, TPD52, TPD52L1, TPD52L2, TPGS1, TPGS2, TPH2, TPM1, TPM2, TPM3, TPM4, TPMT, TPP1, TPP2, TPPP2, TPPP3, TPR, TPRA1, TPRG1, TPRKB, TPSAB1, TPSB2,
TPST1, TPST2, TPT1, TPT1P3, TPT1P5, TPTEP1, TPX2, TRA2B, TRABD, TRABD2B, TRADD, TRAF3, TRAF3IP2-AS1, TRAF3IP3, TRAF4, TRAF6, TRAJ11, TRAJ12, TRAJ20, TRAJ21, TRAJ30, TRAJ32, TRAJ41, TRAJ42, TRAJ43,
TRAJ44, TRAJ47, TRAJ49, TRAJ50, TRAJ51, TRAJ52, TRAJ54, TRAJ55, TRAJ57, TRAJ7, TRAK1, TRAK2, TRAM1, TRAM2, TRAM2-AS1, TRAPPC1, TRAPPC10, TRAPPC11, TRAPPC12, TRAPPC13, TRAPPC14, TRAPPC2L, TRAPPC3, TRAPPC4, TRAPPC5,
TRAPPC8, TRAPPC9, TRAV18, TRAV3, TRAV8-4, TRAV8-6, TRBJ2-2P, TRBJ2-3, TRBJ2-4, TRBJ2-5, TRBJ2-6, TRBJ2-7, TRBV13, TRBV18, TRBV20-1, TRBV24-1, TRBV24OR9-2, TRBV29-1, TRBV3-1, TRBV4-1, TRBV4-2, TRBV5-4, TRBV5-5, TRBV7-3, TRBV7-9,
TRBV8-1, TRD-AS1, TRDD3, TRDMT1, TREH, TREM1, TREM2, TREML2, TRERF1, TREX1, TRG-AS1, TRGJ1, TRGJP1, TRGV1, TRGV2, TRGV3, TRGV4, TRGV5P, TRGV7, TRGV8, TRGV9, TRGVB, TRH, TRHDE, TRIAP1,
TRIB1, TRIB2, TRIL, TRIM11, TRIM13, TRIM14, TRIM15, TRIM16, TRIM17, TRIM23, TRIM25, TRIM26, TRIM27, TRIM28, TRIM29, TRIM3, TRIM31, TRIM35, TRIM36, TRIM38, TRIM39, TRIM4, TRIM40, TRIM41, TRIM44,
TRIM46, TRIM47, TRIM5, TRIM50, TRIM52, TRIM54, TRIM55, TRIM56, TRIM59, TRIM6, TRIM6-TRIM34, TRIM62, TRIM67, TRIM67-AS1, TRIM68, TRIM69, TRIM7, TRIM71, TRIM77BP, TRIM8, TRIM9, TRIO, TRIOBP, TRIP10, TRIP11,
TRIP12, TRIP13, TRIP4, TRIP6, TRMT1, TRMT11, TRMT112P5, TRMT13, TRMT2A, TRMT44, TRMT5, TRMT6, TRMU, TRNP1, TRNT1, TROAP, TRPC3, TRPC4, TRPC6P5, TRPC7, TRPC7-AS1, TRPM1, TRPM2, TRPM3, TRPM4,
TRPM6, TRPM7, TRPM8, TRPT1, TRPV1, TRPV2, TRPV3, TRRAP, TRUB2, TSC1, TSC2, TSC22D1, TSC22D1-AS1, TSC22D2, TSC22D3, TSC22D4, TSEN34, TSEN54, TSFM, TSGA10, TSGA10IP, TSHR, TSHZ2, TSHZ3, TSKU,
TSKU-AS1, TSLIG2, TSLP, TSN, TSNAX, TSNAX-DISC1, TSNAX-DT, TSNAXIP1, TSPAN14, TSPAN18, TSPAN18-AS1, TSPAN3, TSPAN31, TSPAN33, TSPAN4, TSPAN5, TSPAN9, TSPEAR, TSPO, TSPY26P, TSPYL2, TSR1, TSSK4, TSSK6, TSTD1,
TSTD3, TTBK1, TTBK2, TTC12, TTC12-DT, TTC13, TTC14, TTC14-DT, TTC21B, TTC22, TTC23, TTC23L, TTC23L-AS1, TTC24, TTC27, TTC28, TTC28-AS1, TTC3, TTC32, TTC36-AS1, TTC38, TTC39A, TTC39A-AS1, TTC39B, TTC39C,
TTC39C-AS1, TTC41P, TTC5, TTC7A, TTC7B, TTC8, TTC9, TTC9-DT, TTF1, TTF2, TTI1, TTL, TTLL11-IT1, TTLL13, TTLL3, TTLL4, TTLL5, TTLL6, TTLL7, TTLL9, TTN, TTYH2, TTYH3, TUB, TUBA1A,
TUBA1B, TUBA1C, TUBA3FP, TUBA3GP, TUBA4A, TUBA4B, TUBA8, TUBAP1, TUBAP14, TUBAP4, TUBB2B, TUBB4B, TUBB6, TUBB8P1, TUBB8P11, TUBB8P3, TUBD1, TUBG1, TUBG2, TUBGCP3, TUBGCP4, TUBGCP5, TUBGCP6, TUFM, TUFMP1,
TUFT1, TUG1, TULP4, TUT1, TUT7, TVP23A, TWF1, TWF2, TWF2-DT, TWIST1, TWIST2, TWNK, TWSG1, TXLNB, TXNDC11, TXNDC15, TXNDC16, TXNDC17, TXNDC2, TXNDC9, TXNIP, TXNL4A, TXNL4B, TXNRD1, TYK2,
TYMS, TYRO3, TYSND1, TYW1, TYW3, TYW5, TZMP1, U2AF2, U2SURP, U2SURP-AS1, U4, UACA, UAP1, UBA5, UBA7, UBAC1, UBAC2, UBAC2-AS1, UBALD1, UBALD2, UBAP1, UBAP2, UBAP2L, UBB, UBC,
UBD, UBE2B, UBE2D3, UBE2E1, UBE2F, UBE2F-SCLY, UBE2G1, UBE2G2, UBE2H, UBE2I, UBE2J2, UBE2K, UBE2L3, UBE2L5, UBE2L6, UBE2M, UBE2N, UBE2O, UBE2Q1, UBE2Q2, UBE2Q2P12, UBE2Q2P13, UBE2QL1, UBE2R2, UBE2V1,
UBE2V1P6, UBE2V2, UBE2V2P1, UBE2W, UBE2Z, UBE3A, UBE3D, UBE4A, UBE4B, UBIAD1, UBL7, UBL7-DT, UBLCP1, UBN1, UBN2, UBOX5, UBR1, UBR4, UBR5, UBR7, UBTD1, UBTF, UBXN1, UBXN2A, UBXN6,
UBXN7, UBXN8, UCHL1, UCHL1-DT, UCHL3, UCHL5, UCK1, UCKL1, UCP1, UCP2, UEVLD, UFC1, UFD1, UFSP1, UGCG, UGDH, UGDH-AS1, UGGT1, UGP2, UGT1A12P, UGT1A4, UGT1A7, UGT2A3P7, UGT3A2, UGT8,
UHMK1, UHRF1, UHRF2, ULK1, ULK2, UMAD1, UMPS, UNC119, UNC13B, UNC13D, UNC45A, UNC45B, UNC5A, UNC5B-AS1, UNC5D, UNC79, UNC80, UNC93B1, UNK, UNKL, UPB1, UPF1, UPF2, UPF3A, UPF3B,
UPP1, UQCC1, UQCC4, UQCC6, UQCR10, UQCR11, UQCRC1, UQCRC2P1, UQCRFS1-DT, URAHP, URB1, URB2, URI1, UROS, USB1, USF1, USF2, USHBP1, USO1, USP1, USP10, USP11, USP13, USP14, USP17L24,
USP2, USP2-AS1, USP20, USP21, USP22, USP24, USP25, USP3, USP3-AS1, USP30, USP31, USP32, USP32P1, USP33, USP34-DT, USP35, USP36, USP37, USP38, USP38-DT, USP39, USP4, USP40, USP41P, USP44,
USP45, USP46, USP47, USP48, USP49, USP5, USP53, USP54, USP6NL, USP7, USP8, USPL1, UST, UTF1, UTP15, UTP20, UTP25, UTP3, UTP4, UTS2B, UVRAG, UVSSA, UXS1, VAC14, VAMP2,
VAMP5, VAMP7, VAMP8, VANGL1, VANGL2, VAPA, VARS1, VARS2, VASH1, VASH2, VASP, VAT1, VAT1L, Vault, Vault-3, VAV1, VAV2, VAV3, VAV3-AS1, VAX2, VBP1, VCAM1, VCAN, VCF1, VCP,
VCPIP1, VCPKMT, VDAC1, VDAC2, VDAC3, VDR, VEGFA, VENTX, VEPH1, VEZF1, VEZT, VGLL2, VGLL3, VGLL4, VHL, VILL, VIM, VIM-AS1, VIPAS39, VIPR1, VIPR2, VIRMA, VIRMA-DT, VKORC1, VLDLR,
VLDLR-AS1, VMA22, VMP1, VN1R67P, VN1R90P, VNN2, VOPP1, VPS11, VPS13A, VPS13B, VPS13B-DT, VPS13D, VPS18, VPS25, VPS26A, VPS26B, VPS26BP1, VPS26C, VPS29, VPS33A, VPS33B, VPS33B-DT, VPS35, VPS36, VPS37A,
VPS37B, VPS37C, VPS41, VPS45, VPS4B, VPS51, VPS52, VPS53, VRK2, VRK3, VRTN, VSIG10, VSIG10L, VSIR, VSNL1, VSTM2A, VSTM2B, VSTM2B-DT, VSTM2L, VSTM4, VSX1, VSX2, VTA1, VTI1B, VTRNA1-2,
VTRNA1-3, VTRNA2-1, VWA1, VWA2, VWA5A, VWA5B1, VWA5B2, VWA7, VWDE, VXN, WAPL, WAPL-DT, WARS1, WARS2, WARS2-AS1, WASF1, WASH3P, WASHC2C, WASHC2FP, WASHC4, WASHC5, WASIR2, WASL, WASL-DT, WBP1,
WBP2, WDFY1, WDFY2, WDFY4, WDHD1, WDR1, WDR11, WDR11-DT, WDR12, WDR18, WDR19, WDR20, WDR24, WDR25, WDR26, WDR27, WDR3, WDR31, WDR35, WDR35-DT, WDR36, WDR37, WDR41, WDR43, WDR44,
WDR46, WDR48, WDR49, WDR5, WDR53, WDR54, WDR55, WDR59, WDR5B, WDR5B-DT, WDR6, WDR62, WDR70, WDR73, WDR74, WDR75, WDR77, WDR82, WDR86, WDR86-AS1, WDR87BP, WDR89, WDR90, WDR91, WDR93,
WDR97, WDSUB1, WEE2-AS1, WFDC12, WFDC2, WFDC21P, WFDC8, WFS1, WHAMM, WHR1, WHRN, WHSC1L2P, WIF1, WIPF2, WIPI1, WIPI2, WIZ, WLS, WNK1, WNK2, WNK4, WNT1, WNT10A, WNT10B, WNT11,
WNT2, WNT2B, WNT3, WNT3A, WNT5A, WNT5A-AS1, WNT5B, WNT6, WNT7B, WNT9B, WRAP53, WRAP73, WRN, WSCD1, WSCD2, WT1, WT1-AS, WTIP, WWC1, WWC3, WWOX, WWP1, WWTR1, WWTR1-AS1, XAF1,
XIAP, XIRP1, XIST, XKR9, XNDC1N, XPNPEP1, XPNPEP3, XPO1, XPO5, XPO6, XPO7, XPOT, XPOTP1, XRCC1, XRCC3, XRRA1, XTBD1, XXYLT1, XXYLT1-AS1, XYLB, XYLT1, XYLT2, YAE1, YAE1-DT, YAF2,
YAP1-DT, YARS1, YBEY, YBX2, YDJC, YEATS2, YEATS4, YES1, YIF1A, YIPF2, YIPF3, YJU2B, YKT6, YME1L1, YOD1, YPEL3, YPEL4, YPEL5, YTHDC1, YTHDF3, YWHAH, YWHAQ, YWHAQP9, YWHAZ, YY1,
YY1AP1, Y_RNA, Z82214.1, Z92544.2, Z93241.1, Z98749.1, Z98752.4, Z99572.1, Z99774.1, ZAP70, ZAR1L, ZBED4, ZBED5, ZBED5-AS1, ZBED8L, ZBP1, ZBTB1, ZBTB11, ZBTB12, ZBTB14, ZBTB16, ZBTB20, ZBTB20-AS1, ZBTB25, ZBTB26,
ZBTB3, ZBTB32, ZBTB34, ZBTB35, ZBTB37, ZBTB38, ZBTB39, ZBTB4, ZBTB41, ZBTB44, ZBTB46, ZBTB47, ZBTB48, ZBTB6, ZBTB8A, ZBTB8B, ZBTB9, ZC2HC1C, ZC3H12A, ZC3H12C, ZC3H13, ZC3H14, ZC3H15, ZC3H18, ZC3H3,
ZC3H6, ZC3H7A, ZC3HAV1, ZC3HC1, ZCCHC14, ZCCHC2, ZCCHC24, ZCCHC4, ZCCHC7, ZCCHC8, ZCCHC9, ZCWPW1, ZCWPW2, ZDHHC1, ZDHHC11, ZDHHC11B, ZDHHC14, ZDHHC16, ZDHHC17, ZDHHC18, ZDHHC19, ZDHHC1P1, ZDHHC20P1, ZDHHC20P2, ZDHHC22,
ZDHHC23, ZDHHC24, ZDHHC4, ZDHHC5, ZDHHC7, ZDHHC8, ZEB1, ZEB1-AS1, ZEB2, ZEB2-AS1, ZER1, ZFAND1, ZFAND2AP2, ZFAND4, ZFAND5, ZFAND6, ZFAS1, ZFAT, ZFC3H1, ZFHX2, ZFHX3, ZFHX4, ZFHX4-AS1, ZFP1, ZFP3,
ZFP3-DT, ZFP30, ZFP36L1, ZFP36L2, ZFP37, ZFP62, ZFP64, ZFP82, ZFP90, ZFPL1, ZFPM1-AS1, ZFPM2, ZFR, ZFTA, ZFTRAF1, ZFYVE1, ZFYVE16, ZFYVE19, ZFYVE21, ZFYVE26, ZFYVE28, ZFYVE9, ZG16B, ZGPAT, ZGRF1,
ZHX1, ZHX1-C8orf76, ZHX3, ZIC2, ZIC3, ZIC4, ZKSCAN2, ZKSCAN3, ZKSCAN7, ZKSCAN8, ZMAT5, ZMIZ1, ZMIZ1-AS1, ZMPSTE24, ZMYM1, ZMYM2, ZMYM5, ZMYM6, ZMYND11, ZMYND15, ZMYND8, ZNF10, ZNF106, ZNF107, ZNF114,
ZNF132, ZNF136, ZNF141, ZNF146, ZNF148, ZNF155, ZNF16, ZNF160, ZNF169, ZNF174, ZNF175, ZNF18, ZNF181, ZNF184, ZNF19, ZNF2, ZNF20, ZNF217, ZNF219, ZNF221, ZNF224, ZNF225, ZNF225-AS1, ZNF226, ZNF227,
ZNF229, ZNF23, ZNF230, ZNF230-DT, ZNF232, ZNF232-AS1, ZNF233, ZNF234, ZNF235, ZNF24, ZNF248, ZNF250, ZNF251, ZNF252P, ZNF252P-AS1, ZNF260, ZNF263, ZNF264, ZNF266, ZNF271P, ZNF273, ZNF274, ZNF276, ZNF277, ZNF28,
ZNF280B, ZNF280D, ZNF281, ZNF282, ZNF283, ZNF284, ZNF285, ZNF286A, ZNF292, ZNF295-AS1, ZNF3, ZNF300P1, ZNF302, ZNF304, ZNF317, ZNF318, ZNF321P, ZNF324, ZNF326, ZNF329, ZNF331, ZNF334, ZNF335, ZNF337, ZNF337-AS1,
ZNF33A, ZNF33B, ZNF341-AS1, ZNF345, ZNF346, ZNF35, ZNF366, ZNF37A, ZNF382, ZNF383, ZNF384, ZNF385A, ZNF385B, ZNF385C, ZNF391, ZNF394, ZNF395, ZNF396, ZNF397, ZNF398, ZNF407, ZNF408, ZNF41, ZNF410, ZNF414,
ZNF417, ZNF423, ZNF425, ZNF428, ZNF432, ZNF436-AS1, ZNF438, ZNF44, ZNF440, ZNF442, ZNF443, ZNF45, ZNF451, ZNF454, ZNF460, ZNF462, ZNF473, ZNF484, ZNF487, ZNF490, ZNF491, ZNF496, ZNF500, ZNF501, ZNF503,
ZNF503-AS1, ZNF503-AS2, ZNF510, ZNF511, ZNF513, ZNF514, ZNF516-AS1, ZNF518A, ZNF519, ZNF521, ZNF524, ZNF526, ZNF529, ZNF529-AS1, ZNF532, ZNF536, ZNF540, ZNF542P, ZNF543, ZNF544, ZNF546, ZNF548, ZNF554, ZNF561, ZNF561-AS1,
ZNF565, ZNF566-AS1, ZNF567, ZNF568, ZNF569, ZNF56P, ZNF57, ZNF570, ZNF571, ZNF571-AS1, ZNF573, ZNF576, ZNF579, ZNF581, ZNF582, ZNF582-DT, ZNF584, ZNF585A, ZNF585B, ZNF587B, ZNF592, ZNF593OS, ZNF596, ZNF597, ZNF605,
ZNF607, ZNF609, ZNF613, ZNF616, ZNF620, ZNF621, ZNF622, ZNF623, ZNF625, ZNF627, ZNF629, ZNF638, ZNF639, ZNF641, ZNF644, ZNF646, ZNF652-AS1, ZNF653, ZNF655, ZNF658, ZNF66, ZNF667, ZNF667-AS1, ZNF668, ZNF670,
ZNF670-ZNF695, ZNF671, ZNF672, ZNF675, ZNF683, ZNF687, ZNF687-AS1, ZNF689, ZNF692, ZNF692-DT, ZNF697, ZNF699, ZNF7, ZNF700, ZNF704, ZNF706, ZNF710, ZNF713, ZNF717, ZNF718, ZNF721, ZNF736, ZNF738, ZNF74, ZNF740,
ZNF746, ZNF747, ZNF750, ZNF75A, ZNF75D, ZNF76, ZNF763, ZNF767P, ZNF768, ZNF77, ZNF770, ZNF771, ZNF777, ZNF778, ZNF778-DT, ZNF780A, ZNF780B, ZNF781, ZNF782, ZNF785, ZNF786, ZNF789, ZNF790, ZNF791, ZNF793,
ZNF793-AS1, ZNF799, ZNF800, ZNF808, ZNF81, ZNF814, ZNF821, ZNF827, ZNF83, ZNF830, ZNF833P, ZNF839, ZNF84, ZNF84-DT, ZNF85, ZNF850-DT, ZNF852, ZNF853, ZNF860, ZNF875, ZNF878, ZNF891, ZNF892, ZNF90, ZNF91,
ZNFX1, ZNG1A, ZNG1E, ZNHIT1, ZNHIT3, ZNRD2, ZNRF1, ZNRF2, ZP1, ZP3, ZPBP, ZPBP2, ZPLD2P, ZPR1, ZRANB2, ZRANB3, ZSCAN10, ZSCAN12, ZSCAN16, ZSCAN16-AS1, ZSCAN18, ZSCAN2, ZSCAN20, ZSCAN22, ZSCAN23,
ZSCAN25, ZSCAN26, ZSCAN30, ZSCAN31, ZSCAN32, ZSCAN9, ZSWIM4, ZSWIM5, ZSWIM7, ZSWIM8, ZSWIM8-AS1, ZSWIM9, ZXDC, ZYX, ZZEF1, ZZZ3
